Organism: Homo sapiens
Source: ChEA3 tissue library, all tissues
Content: genes co-expressed with the factor in samples of this tissue

Co-expressed genes (300):
TRPM7, AC013429.4, ZNF26, ZNF528, PYCR3, SENP6, ZNF529, NPM1P25, RP13-401N8.3, ZNF70, CTD-2552B11.3, FLACC1, ZBTB8B, CA5A, SCYL2, SLC35E3, KB-1980E6.2, RP11-307A17.2, ZNF793, ZNF891, ZDHHC24, RPS6KA5, SUB1P4, ZNF785, C15orf40,
PEX26, HERC2P5, MTX3, SLC9A4, HERC2P8, GEMIN6, PDCD6IPP2, NMNAT1, TAF8, RP11-438P9.1, ZBTB8A, RPS4XP10, MCF2L2, CCDC122, MORN3, SAG, SETDB2, AGO3, LRRC57, ZBTB25, TSLIG3C, METTL21A, FAM221A, IL12A, SHISA9,
CYSLTR1, PPP1R3D, KPNA5, ZNF556, UHMK1, WDSUB1, OPA3, C4orf36, RP11-1348G14.1, ZNF506, RP5-1000K24.2, RPP14, ZNF445, RRP15, C2orf92, RP11-686D22.3, ZKSCAN3, OR7D2, SLC25A16, WNT9B, EGFL8, GNRHR2, SCAF11, ZNF527, OPHN1,
MPV17L, KLHL33, BCAS4, ZNF850, TAPT1, XPNPEP3, EVPLL, NEDD4, METTL2B, HCAR1, TRIM73, HNRNPA1P54, AC073065.3, CERKL, SPACA6, ZNF347, MPLKIP, SPC25, USP8, TCF23, C5AR2, CHST12, PEX10, DAND5, ORC4,
ZNF8, AC019129.1, KBTBD6, FBXO27, USHBP1, SCAND2P, CYB5R5, RIPPLY3, ATP6V0A2, UBXN2A, RP11-153I24.5, HYKK, ORAI2, HELB, ZNF101, MAPKAPK5, RP11-2I17.1, LL0XNC01-116E7.5, TMED8, RP11-804M7.1, GTF2IRD2, ZNF713, HAUS2, RPS4Y2, FAM241A,
RDH13, SFXN2, ZFP14, RP11-374M1.9, ZNF431, AP4S1, SPRYD4, ZNF791, CLCN1, CNR2, RP11-286N22.8, L2HGDH, PGBD4, CMB9-22P13.1, GPALPP1, TCEANC2, MRPS17P1, AFG2A, C6orf141, AC156455.2, MTFMT, TRIM72, HINFP, CHST6, IZUMO2,
SLC25A33, CTD-2521M24.4, ASB3, XKR9, PDZD7, AC004953.1, AC074019.2, C2orf81, PKD1L2, SHE, CFAP97D1, C2CD3, SFT2D2, NPFFR1, GVQW1, ZNF264, ADAMTSL3, MORC4, REL, TMEM192, FRK, CSPG4P12, MGAT4C, TTC7B, IRAK1BP1,
WDPCP, ZNF273, WTIP, OLA1P3, PPP5D1P, CLN5, PACRGL, RP11-648O15.1, GATD1, ACBD7, GABPB2, ODF2L, ALPK1, PCDHA4, ZNF814, RP11-566K19.12, PTMAP2, CFAP54, SEC14L6, BCLAF3, FTO, SBF2, ZNF383, ZNF716, RAD51D,
NOL9, CCNB3P1, ZNF788P, OLA1P2, ZNF100, CHAF1B, RP11-153M7.3, GTF2H2, PSPN, RNF125, TMEM212, RPS3AP30, FBXL20, RP11-583F2.1, MDM4, TMEM266, KIAA0586, RPAP2, ZNF665, TSSC2, BNIP3P37, IRGQ, CATSPER2, SCGB2B2, LRMDA,
SLC36A2, HERC2P9, TMEM45A, PCDHB1, ODAPH, SH2D3A, CDKL5, RPL5P27, LRRC36, KCNE4, ZNF283, AFMID, RASGRP3, F2RL3, TMEM213, RNF115, ZNF829, MANSC1, RILPL2, MIPOL1, P2RX5-TAX1BP3, PDE12, TBXA2R, SUPT7L, ZNF124,
RP11-365F18.3, ATXN1, FRMD1, ZNF382, PDE6A, EFCAB11, SEPTIN7P2, SLC14A2, BTBD7P1, SESN1, EBPL, NDUFAF6, POLR1G, RP11-44D5.1, SPIRE2, MED15P9, TOR1AIP2, CEACAM22P, SCLY, ZNF169, ZNF726, CMC2, TOGARAM2, DBR1, SLC60A2,
WHAMM, ABCC9, CEBPZOS, ABRAXAS1, CCDC157, ELOCP33, GRAMD4P3, ZNF257, SERPINI2, SENP7, RP11-1016B18.1, RP11-270M14.1, PPP1R21, ZNF675, INO80C, KCNJ5, FBXO36, DMC1, NIFKP4, AACS, TMEM18, ATP10B, RP11-208P4.1, TSPAN10, TRAF3IP2

Transcription factor: ZNF639 (zinc finger protein 639)
